# PMC7136968-EMMM-12-e11466-s004.xlsx-GeneSets-CAF Up - Lung CAF Vs Lung FB - GSE22862

Organism: Homo sapiens
Source: Enrichr library Rummagene signatures
Set type: gene sets mined from supplementary tables of open-access papers
Resource: https://rummagene.com/

Labelled up (238):
ACOT4, ADAMTS12, ADAMTS16, AFAP1, AJUBA, AK5, ALDH1B1, ALPG, ALPI, ALPK2, ALPL, ALPP, AMIGO2, ANKH, ANKRD1, APBB1IP, APBB2, ARHGEF28, B3GALT2, B4GALT4, BHLHE41, BRI3, BTLA, CALD1, CCL28,
CCN1, CCN4, CD274, CD55, CDC26, CDK15, CHPF, CHRNA1, CHSY3, CITED2, CLIC3, CLN8, CLSTN2, CMKLR2, CNIH3, CNST, COL10A1, COL11A1, COX7A1, CPNE7, CPXM2, CRIM1, CSGALNACT1, CTHRC1, CXCL10,
CYTH3, DDAH1, DOCK5, DSE, DYSF, EDEM1, EDIL3, EDN1, ENC1, ENTPD3, ENTPD7, EPHX3, EVA1A, EVA1C, EVI2A, EVI2B, FBN1, FCHSD2, FLI1, FLNA, FLNB, FMNL1, FNDC9, FOXE1, FRMD5,
FRMD6, FSTL3, FZD2, FZD4, FZD7, GADD45B, GALNT10, GAS6, GBE1, GCNT4, GDNF, GGT5, GPR176, GPR68, GRAMD1B, GRAMD2B, GREM1, GRIA3, GRIK2, HBZ, HDAC9, HK2, HSD17B14, HSPA12A, HSPG2,
HTR1D, ICAM1, IGFBP3, IGFBP7, IL1RAP, IL24, INHBA, IRS2, ITGA11, ITGB5, ITPRIP, KCNH1, KCNJ15, KCNJ6, KCNK2, KIAA1217, KIAA1549L, KIF26B, KLF5, KRT7, LACTB, LAMA1, LEP, LHFPL7, LIMK2,
LIMS2, LMO7, LOX, LOXL2, LOXL3, LPXN, LRP12, MAFK, MAGI1, MAPK13, MCTP2, METRNL, MFAP5, MICAL2, MLPH, MME, MTMR10, MYO1D, MYO1E, NCALD, NDRG1, NMNAT2, NOC2L, NOX4, NPAS2,
NTF3, NTM, NUAK1, OPTN, OR10H1, OR10H2, OR10H5, OR4N2, OR4N4, OR4N4C, OR51I1, OR6B2, OR6B3, OR8I2, OR9A4, OSBPL10, OXTR, PCDHB3, PDCD1LG2, PDCL3, PDE3A, PDLIM2, PDLIM5, PEA15, PIGZ,
PLK3, PLOD2, PPFIBP1, PPME1, PPP1R18, PRDM1, PRKCA, PRLR, PRR5L, PTPN22, PTPRB, PTPRF, PTPRM, PXDC1, RAET1E, RAET1G, RAET1L, RFTN1, RNF144B, RUNX1, SAMD3, SERF1A, SERF1B, SERPINB7, SERPINB8,
SH3PXD2A, SH3RF1, SIK1, SIPA1L1, SLC16A3, SLC20A2, SLC22A15, SLC24A3, SLC2A1, SLC31A2, SLC36A1, SLC39A14, SLC9A7, SMYD3, SPHK1, SPRYD3, SRGN, ST6GALNAC5, SULF1, SYT14, TBC1D2, THBS2, TIAM2, TIMP3, TMEM130,
TMEM200A, TNFRSF10A, TNFRSF10B, TNFRSF10C, TNFRSF10D, TNFSF4, TNIP1, TOM1, TPM1, TRPV2, VDR, WIPF1, WWC2

Study: PMC7136968, GSE22862
